ovarian carcinoma
Homo sapiens, Rat Genome Database disease ontology annotations

An ovarian cancer that has material basis in epithelial tissue and is located in the ovary.

Identifier: DOID:4001
Parent terms: is a malignant ovarian surface epithelial-stromal neoplasm; is a carcinoma
Child terms with annotated genes: ovarian serous carcinoma (7); ovarian clear cell carcinoma (1); ovary adenocarcinoma (11717); ovarian small cell carcinoma (2); hereditary ovarian carcinoma (1)
Further genes annotated only to more specific terms: 11663
Evidence codes: EXP inferred from experiment; IAGP association of genotype and phenotype; IDA direct assay; IEP expression pattern; IGI genetic interaction; IMP mutant phenotype; ISO sequence orthology

Genes annotated directly (83):
- ABO (ABO, alpha 1-3-N-acetylgalactosaminyltransferase and alpha 1-3-galactosyltransferase): EXP from CTD PMID:25581431
- ADNP (activity dependent neuroprotector homeobox): IAGP from ClinVar PMID:24531329
- AGER (advanced glycosylation end-product specific receptor): EXP from CTD PMID:28811376
- AKT2 (AKT serine/threonine kinase 2): IAGP PMID:16721043
- AMH (anti-Mullerian hormone): treatment, IDA PMID:16533786
- ATAD5 (ATPase family AAA domain containing 5): EXP from CTD PMID:25581431
- ATM (ATM serine/threonine kinase): IAGP from ClinVar PMID:10330348
- BAP1 (BRCA1 associated deubiquitinase 1): IAGP from ClinVar PMID:25741868
- BMP7 (bone morphogenetic protein 7): IEP PMID:15277215
- BRAF (B-Raf proto-oncogene, serine/threonine kinase): IAGP from ClinVar PMID:19010816
- BRCA1 (BRCA1 DNA repair associated): IAGP from ClinVar; IAGP from ClinVar PMID:11044645; IAGP from ClinVar PMID:16267036
- CABIN1 (calcineurin binding protein 1): IAGP PMID:18757082
- CAMK2N1 (calcium/calmodulin dependent protein kinase II inhibitor 1): treatment, IDA PMID:26910918
- CASP6 (caspase 6): IDA PMID:17283169
- CAV1 (caveolin 1): EXP from CTD PMID:35622184; IEP PMID:11032026
- CCN2 (cellular communication network factor 2): EXP from CTD PMID:30365097
- CCND1 (cyclin D1): treatment, IDA PMID:18025280
- CCNE1 (cyclin E1): ISO PMID:12713563
- CCNG1 (cyclin G1): IEP PMID:26872615; IGI PMID:26872615
- CCR5 (C-C motif chemokine receptor 5): IEP PMID:11948121
- CLDN7 (claudin 7): EXP from CTD PMID:21134740
- CREBBP (CREB binding lysine acetyltransferase): IAGP from ClinVar PMID:25741868
- CYP3A4 (cytochrome P450 family 3 subfamily A member 4): EXP from CTD PMID:35622184
- DUSP1 (dual specificity phosphatase 1): disease progression, IEP PMID:12432554
- EDN1 (endothelin 1): IEP PMID:9973223
- EHMT2 (euchromatic histone lysine methyltransferase 2): EXP from CTD PMID:25115793
- ERBB2 (erb-b2 receptor tyrosine kinase 2): EXP from CTD PMID:28811376
- FOS (Fos proto-oncogene, AP-1 transcription factor subunit): EXP from CTD PMID:28811376
- GLRA3 (glycine receptor alpha 3): EXP from CTD PMID:28811376
- GPX6 (glutathione peroxidase 6): EXP from CTD PMID:25581431
- GSTM1 (glutathione S-transferase mu 1): EXP from CTD PMID:31569996
- GSTT1 (glutathione S-transferase theta 1): EXP from CTD PMID:31569996
- HDAC3 (histone deacetylase 3): disease progression, IEP PMID:18714364
- IL13 (interleukin 13): IEP PMID:14984938
- KISS1 (KiSS-1 metastasis suppressor): disease progression, IEP PMID:18005407
- KLK13 (kallikrein related peptidase 13): IEP PMID:19707197
- KPNB1 (karyopherin subunit beta 1): EXP from CTD PMID:28811376
- L1CAM (L1 cell adhesion molecule): IMP PMID:16424028 | severity, IEP PMID:13678974
- LETMD1 (LETM1 domain containing 1): IEP PMID:12879013
- MAP2K1 (mitogen-activated protein kinase kinase 1): IEP PMID:12644821
- MAP2K6 (mitogen-activated protein kinase kinase 6): disease progression, IDA PMID:16489030
- MDH2 (malate dehydrogenase 2): EXP from CTD PMID:28811376
- MIR145 (microRNA 145): EXP from CTD PMID:30365097
- MIR17 (microRNA 17): EXP from CTD PMID:30365097
- MIR23B (microRNA 23b): treatment, IMP PMID:26872615
- MIR376C (microRNA 376c): EXP from CTD PMID:21224400
- MIR98 (microRNA 98): EXP from CTD PMID:30365097
- MMP13 (matrix metallopeptidase 13): IAGP PMID:19258954 | disease progression, IEP PMID:12974393
- MT-CYB (mitochondrially encoded cytochrome b): IAGP PMID:11507041
- MTMR14 (myotubularin related protein 14): EXP from CTD PMID:30365097
- MTUS1 (microtubule associated scaffold protein 1): IEP PMID:16270321
- MUC16 (mucin 16, cell surface associated): ISO PMID:20356397
- NBN (nibrin): IAGP from ClinVar PMID:16415040
- NCOA4 (nuclear receptor coactivator 4): IEP PMID:11161850
- NME2 (NME/NM23 nucleoside diphosphate kinase 2): IEP PMID:7907945
- PAK1 (p21 (RAC1) activated kinase 1): severity, IEP PMID:17533742
- PALB2 (partner and localizer of BRCA2): IAGP from ClinVar PMID:17200671; IAGP from ClinVar PMID:25741868
- PHF21A (PHD finger protein 21A): EXP from CTD PMID:28811376
- PPP3CA (protein phosphatase 3 catalytic subunit alpha): EXP from CTD PMID:30365097
- PRKCA (protein kinase C alpha): severity, IEP PMID:12888898
- PRKCI (protein kinase C iota): disease progression, IEP PMID:12888898
- PTEN (phosphatase and tensin homolog): IAGP from ClinVar PMID:25741868
- PTK2 (protein tyrosine kinase 2): IEP PMID:10526262; IEP PMID:15455382
- RAF1 (Raf-1 proto-oncogene, serine/threonine kinase): EXP from CTD PMID:28811376
- RHOA (ras homolog family member A): disease progression, IEP PMID:12808121
- RHOC (ras homolog family member C): IEP PMID:12808121
- RSPO1 (R-spondin 1): EXP from CTD PMID:25581431
- SIX1 (SIX homeobox 1): severity, IEP PMID:17409410
- SMAD2 (SMAD family member 2): IEP PMID:14985451
- SOCS1 (suppressor of cytokine signaling 1): IDA PMID:15361843
- SOCS2 (suppressor of cytokine signaling 2): IDA PMID:15361843
- SOCS7 (suppressor of cytokine signaling 7): EXP from CTD PMID:30365097
- STAG1 (STAG1 cohesin complex component): IAGP from ClinVar PMID:25741868
- STK11 (serine/threonine kinase 11): susceptibility, IAGP PMID:10429654
- STN1 (STN1 subunit of CST complex): EXP from CTD PMID:28346442
- SYNPO2 (synaptopodin 2): EXP from CTD PMID:25581431
- TFF1 (trefoil factor 1): IEP PMID:9066601
- TIMP4 (TIMP metallopeptidase inhibitor 4): disease progression, IEP PMID:17009974
- TMT1B (thiol methyltransferase 1B): EXP from CTD PMID:28811376
- TP53 (tumor protein p53): EXP from CTD PMID:25535366; IAGP from ClinVar PMID:10980596
- USP32 (ubiquitin specific peptidase 32): EXP from CTD PMID:28811376
- VEGFD (vascular endothelial growth factor D): disease progression, IEP PMID:18343598
- WNT4 (Wnt family member 4): EXP from CTD PMID:25581431
